Phenotype: protein/peptide modification: increased duration (bleomycin)
Species: Saccharomyces cerevisiae S288C
Database: Saccharomyces Genome Database phenotype annotations
Parent terms: is a protein/peptide modification: increased duration

Genes whose perturbation gives this phenotype (1):
- RAD6 (E2 ubiquitin-conjugating protein RAD6): null, classical genetics, retention of phosphorylated Sml1p in the recovery phase after exposure to DNA damage relative to wt  PMID:36162503; reduction of function, classical genetics, retention of phosphorylated Sml1p in the recovery phase after exposure to DNA damage relative to wt  PMID:36162503
